Organism: Homo sapiens
Source: Enrichr library Human Gene Atlas
Set type: genes expressed above or below average in a tissue or tissue sample
Resource: http://biogps.org/downloads/

Genes (96):
AQP8, ARHGEF5, CATIP, CDH17, CEACAM1, CEACAM6, CEL, CELA2A, CELA2B, CELA3A, CELA3B, CELP, CHMP4C, CLPS, COXFA4L2, CPA1, CPA2, CPB1, CTRB2, CTRC, CTRL, CUZD1, DKK4, DNAJC15, DND1,
DPEP1, EFNB2, EPS8L3, ERP27, FRAS1, GP2, GPR35, GPX2, HOXA13, IGKC, IL22RA1, ISLR2, KCNE1, KCNJ8, KIF12, KLK1, KLK15, KLK7, L3MBTL3, LAMA3, LINGO4, LIPM, LMLN, LOC344875, LY6G6D,
MUC13, NEK3, NR1I2, NR5A2, OR10Z1, OR2D3, OR7G3, PDIA2, PIDD1, PIGZ, PKD1L3, PKP3, PLA2G1B, PNLIP, PNLIPRP1, PNLIPRP2, POLR3H, PRAMEF10, PROM2, PRR15L, PRSS1, PRSS2, PRSS3, RAB7B, RASSF7,
RBPJL, REG1A, RGS7BP, RHPN1, RIMS4, RNF43, RP11-175D17.5, SEL1L, SERPINI2, SH2D3A, SLC38A12, SLC39A4, SP8, SPINK1, SYCN, TCF19, TEDDM1, TGDS, TMCC1, UNC5CL, WNT6

Gene set: Pancreas
